Organism: Homo sapiens
Source: Harmonizome dataset TISSUES Text-mining Tissue Protein Expression Evidence Scores
Set type: tissue
Association: protein-tissue associations from automated text-mining of biomedical literature
Measurement: association by text-mining

Genes (194):
GNRH1, IGF1, IGFBP2, FST, IGFBP3, AMH, INHA, FSHR, PAPPA, IGFBP4, IGFBP1, BMP15, IFI30, CYP19A1, GDF9, IGFBP5, PGF, HSD3B1, PAEP, ALB, LEP, PRL, LHCGR, AMHR2, AMBP,
INS, AMFR, REN, ZP3, PLG, SHBG, DRAM2, IL1B, STAR, DAZL, CYP11A1, IGF2, CABCOCO1, GH1, ZNF33B, NLRP5, MMP2, ZAR1, PON3, CBARP, AREG, SPON1, VEGFA, IGFBP6, OVGP1,
CXCL8, APOA1, TIMP1, CD46, ANKRD22, EREG, AFM, ACR, TF, SERPINC1, CYP51A1, TGFB1, CD79A, IL6, CYP17A1, HP, ANGPT2, NAMPT, HPR, IL1A, RXFP2, VCAN, POMC, KLK13, TNF,
UPP2, DENND2B, PLAT, MMP9, SOD2, ANG, FDX1, HAS2, RHCG, HSD11B1, MYO18A, LCAT, MDK, ITIH4, PTGS2, ZP2, SPTLC2, ADM, TIMP2, FUT5, SULT2A1, CHRFAM7A, ANGPT1, PON1, KLKB1,
GPR34, TFPI2, PGR, STRA8, AGER, LEPR, MGARP, RNF20, SERPINA6, IGF1R, PLAUR, ADAMTS16, MAK, GHR, SCLY, MAPKAP1, KCTD12, FBN3, ACP3, GPX5, GPX4, FLT1, ARAP2, ANKRD6, GPX1,
GHRH, PROK1, CP, FGF1, OBSL1, IGF2R, FGF2, EDN1, WDFY2, POU5F1B, HLA-G, AQP9, GPR83, HSPG2, C3, MRS2, TACC2, IL18BP, FN1, SRSF9, DBT, SCARB1, TRPC6, NPPA, ACOT7,
CCND2, IGSF1, ACE, ALPG, ALPL, ALPP, MAD2L1P1, RXFP1, LRP8, COL4A1, POU5F1, CERS4, MCM8, ACVR1, CASP3, ACTB, PPAN, FGF18, HAS3, PLAU, NPPC, PON2, AGT, ACTG1, SEM1,
CARTPT, MAD2L1, IFITM2, APOH, CAT, APOB, TFPI, TIMP4, HTRA2, HPX, HSD11B2, NID1, XYLT2, USO1, TUBGCP4, MGAM, LINS1, LPA, PPT2

Gene set: follicular fluid
Follicular fluid is a liquid which fills the follicular antrum and surrounds the ovum in an ovarian follicle. This fluid is rich in hyaluronic acid. (BRENDA Tissue and Enzyme Source Ontology, BTO_0004383)
